microRNA set: Arfgap2
Species: Mus musculus
Database: miEAA, miRTarBase mature

microRNAs (1):
- mmu-miR-362-5p
